Set: ISX
Species: Homo sapiens
Database: Enrichr library Enrichr Submissions TF-Gene Coocurrence
Set type: genes that most often occur with a transcription factor in gene lists submitted by users
Resource: http://amp.pharm.mssm.edu/Enrichr

Genes (299):
ABAT, ABCB1, ABCG2, ACE2, ACP3, ADH7, ADRA2A, ADTRP, AGR2, AGT, ALDH1A1, ALDOB, ALPI, ANKS4B, ANPEP, ANXA1, ANXA13, AOC1, APOA1, APOB, AREG, ARID5B, ARL14, ARRDC4, ASCL2,
ASIC2, ATF3, AURKB, AUTS2, BARX2, BCAS1, BHLHE40, BMP2, BMPER, C1QTNF1, CA4, CACNA1A, CADM1, CADPS2, CAPN13, CCDC68, CDH1, CDH17, CDH19, CDHR1, CDKN1A, CDKN2B, CDX2, CELSR1, CFTR,
CHD6, CHEK2, CHGA, CHGB, CHN2, CLDN3, CLDN8, CLIC5, CLRN3, CNTNAP2, CPA4, CPAMD8, CPE, CPM, CREB3L3, CSTB, CTSE, CUBN, CXCL10, CYP21A2, DDC, DIO2, DLC1, DLG2, DMBT1,
DNAH5, DNPEP, DPP10, DPP4, DPYD, DSC2, DSP, DUSP5, DUSP6, EDIL3, EFNA2, EGR1, EHF, ELF3, ELMO1, EPCAM, EPS8L3, ESR1, ESRRG, ETS1, FABP1, FBF1, FCGBP, FEV, FMO4,
FOS, FOXA1, FOXA2, FOXA3, FOXQ1, FXYD3, GABRB3, GATA3, GATA4, GATA5, GATA6, GCNT3, GDF15, GPA33, GPD1, GPM6A, GPRC5A, GPX2, GREB1, GRIN2A, GUCA2A, GUCA2B, GUCY2C, HABP2, HEPACAM2,
HHAT, HKDC1, HMGCS2, HNF1B, HNF4A, HNF4G, HOOK1, HOOK2, HOPX, HPGD, HSD17B2, IER3, IGFBP3, IHH, INHBA, INSM1, ITLN1, IYD, JUN, KCNMB3, KIF26B, KIF5C, KIRREL3, KLF4, KLF5,
KRT19, KRT20, KSR2, LAMA3, LAMB3, LAMC2, LCN2, LEF1, LGALS12, LGALS2, LGALSL, LGR5, LHFPL3, LHX2, LIPH, LMO7, LMX1A, LPAR1, LRIG1, LRRC66, LRRN1, MAFB, MECOM, MELTF, MEP1A,
MEP1B, MGAM, MGAT4C, MLF2, MME, MNX1, MOGAT2, MRTFA, MTTP, MUC13, MYO1A, MYO5B, MYO7B, NCKAP5, NCOA3, NFIA, NR1H4, NR1I2, NR3C2, NR5A2, NRXN1, OLFM4, ONECUT2, OPCML, PAEP,
PAX5, PCDHB16, PCK1, PCSK1, PDE9A, PDGFB, PDX1, PITX2, PLAC8, PLXNA2, PMEL, PPARG, PPARGC1A, PPP1R1B, PRDM1, PRG2, PRKCSH, PRKG2, PROX1, PRR15L, PRUNE2, PSMA7, PTGS2, PTP4A3, PTPRD,
PTPRN2, PXDN, RAB3B, RASSF6, REG4, RGS18, RNF186, ROBO1, RORA, RORC, RUNX1, S100G, SCGN, SCIN, SELENOP, SEMA6D, SERPINB8, SFN, SGK3, SHOX2, SLC10A2, SLC15A1, SLC26A3, SLC2A2, SLC30A10,
SLC38A11, SLC3A1, SLC44A3, SLC44A4, SLC5A1, SLC6A19, SLC6A4, SLC7A11, SLC8A1, SOAT2, SOX6, SOX9, SPDEF, SPINK1, SPINK4, SPP1, SULF1, SULT1C2, SYT4, TCF7L2, TENM4, TFCP2L1, TFEC, TFF3, THBS1,
THRB, TINAG, TINAGL1, TM4SF20, TM6SF2, TMCC3, TMEM45B, TMIGD1, TMPRSS2, TRIM29, TRIM31, TRPM2, TRPM3, TSPAN1, TSPAN8, TTR, UBD, UGT2A3, UNC5D, USH1C, VAV3, VIL1, VSIG2, ZG16
